Organism: Homo sapiens
Source: Harmonizome dataset Reactome Pathways 2014
Set type: pathway

Genes (9):
NAPEPLD OPN1LW OPN1MW OPN1SW RBP1 RBP4 RLBP1 STRA6 TTR

Set: Retinoid cycle disease events
Link: http://www.reactome.org/PathwayBrowser/#/R-HSA-2453864
